Set: MSTO211H
Species: Homo sapiens
Database: Harmonizome dataset DepMap CRISPR Gene Dependency
Description: Pleural Mesothelioma, Biphasic Type cell line (Cancer Dependency Map)
Link: https://depmap.org/portal/cell_line/ACH-000335
Set type: cell line
Association: gene-cell line associations by sensitivity of cell line to gene knockdown
Measurement: relative cell proliferation

Genes (640):
PLOD2 FAM174A ANKRD66 THNSL2 PLLP CPN2 STK32B TAS2R60 EIF2D RPRM FEZF2 HPS4 SCAMP3 ARHGEF3 TAAR6 NKAIN2 RFPL1 RTP3 SH3PXD2B ECHDC1 PLEKHS1 ABTB3 ADCY3 EMID1 PRRG2
NCALD TTLL7 CASQ2 SFRP1 TMEM229A PLA2G12B LRRC25 SLC18A3 TNFAIP6 MOXD1 POM121L2 VSNL1 SLC35G6 NPAP1 ZNF418 KIAA1217 SNX7 CRYBB2 GALNT12 MYOZ2 CSGALNACT2 SYCE1 FAIM2 HSF4 SLC9B2
RNF185 HEY2 FCRL5 PABIR3 SLC16A14 TXNRD2 CFAP65 NEU2 AGXT SFRP2 CRYBG1 MMP2 ACP3 UPK1B GAB4 SDHAF4 RABEPK ATP1B1 UBE2B LYG1 BPIFB3 SYT6 OR6C4 LMAN2 RFPL4B
CCDC74A CCL25 PDXDC1 BTNL3 TACR3 PLEKHA8 KRT77 ARL4A TBX15 C3AR1 VSIG10L SIRAL2 TMEM215 SPSB4 CES3 FCRLA ZNF319 AUNIP BSPRY NNAT IRX6 HOPX ZNF483 SLC6A6 ZNF699
LRRN4CL CYP1A1 IL18BP TMEM179 C1orf162 CAMK1G DOCK11 HLA-DMA SNX11 PAK3 TMEM179B CYB5D2 ACAD10 TLK1 NHEJ1 SLC25A37 FAM162B KIR3DL1 SHMT1 FNDC7 SLC9A4 MUSK TEAD4 CFAP184 GRIN2D
TACR2 KLK1 GLYATL2 MARCHF8 REEP2 ZC3H11D PNMA5 MSS51 MS4A8 UNC13C NIBAN3 ARID3B CIMAP2 ZNF251 ETFB AMBN SCTR TAFA3 SHISA7 BAHD1 HEBP1 MYO18B PTX4 RNF215 WDR19
DPPA2 FEM1A PLA2G3 SYPL2 DENND2C GPR6 H3-5 MGLL PRADC1 PTPRD SYT9 PHF7 LMNB2 PIWIL3 MATCAP1 DENND6A KRTAP13-1 GSTA3 SLC22A13 P2RY6 UCP2 OR10H5 CEP76 SCAI FAM186B
C6orf141 XRRA1 GFPT2 IL38 TAPT1 CHRM5 ZNF19 SMPDL3B CCDC14 GORASP1 CPA5 CST2 C9orf50 PDYN NCR2 ANAPC7 AGPAT2 ANP32A FPR2 CHRNA9 SLC25A24 TVP23A METTL24 NRL SERPINA12
SLC66A2 MATK OOEP SLC22A17 KLK5 RETNLB PRSS54 DUSP29 OR5H6 THBS3 KRT15 MYD88 MZT2B DENND3 VAPA DERA SLC7A8 PPP1R3G CTRB1 PLAAT4 PRSS33 NR6A1 EFCAB5 RENBP ZNF239
WNT2B SLC6A2 ASB2 PTPN22 GSDME INKA2 RET PTGER2 ZSCAN30 PRR30 CSTPP1 CA1 GNG13 CRACDL POGLUT1 SPATA46 LAPTM4B PHOSPHO1 SLC22A16 MDH1 KIAA1191 SCN2A DOCK3 RNF224 ZNF619
CSF1 SPOCK2 AJUBA CCM2L MAPK14 TMEM63A SLC47A1 MTCH2 CREBZF RHAG OXER1 ART4 PNRC2 CYB5R5 RABAC1 CITED1 CLCA2 DTNB GCM2 BARHL2 MYCBP TF MGST1 KIF15 CGGBP1
SLAMF9 LMBRD2 PTGIS MYO5C OR4D6 FAM181B SVIL IRF5 ALOX15 DUS3L CPNE2 GLUL TBC1D1 PEPD IFITM10 WNK3 USHBP1 MKI67 BRINP2 ZDHHC24 BANF2 AGL CHST5 ALKAL1 OR10R2
ACTL9 ZBTB1 GJD2 FOLR1 WDR91 ZMYND15 PRKD2 RNF138 KIF12 IL17RE NUDT12 GBP6 CAMKK2 NTF4 BCL2L12 PSME2 RSPO3 DPPA5 GNG12 DLG3 CYP4F22 MOGAT1 ABCD3 ZC3H7A C12orf56
CDHR1 OR13C4 KLK9 TRIM42 KRCC1 DRD5 CALN1 TMEM61 LMX1A TJAP1 IRX4 PROC SBF2 EPSTI1 LIMD1 APCS NFKB1 CSDC2 ITIH4 MSH3 PSPN PRMT7 LPCAT4 MMP28 PPY
IL12A MTX2 TCTN1 CCDC198 TUBB2A SCRN2 MYL5 DUS2 HNF4G KREMEN1 FLOT1 ZNF155 CPQ SLC24A4 GUCD1 RASSF4 FIBIN SEMA3F PRR5L CEP295NL HIKESHI FLYWCH2 NRBF2 RBM47 NUTM2F
CDH23 CDK8 TMEM74 PHF20L1 LSM1 MIEN1 ANO6 KAZN PHLDB2 TSTD1 KCNB2 CCDC34 MAMDC2 CYP1A2 CFAP44 RAB40AL DYM DZANK1 ACSBG2 CRYGA SPATA31F1 TBC1D25 NEK6 LRRTM3 PER1
LRRC58 PTPRCAP ABTB2 ACER1 DSPP PPP1CC OR13D1 BSCL2 ZNF346 CHGB PRRG4 ZNF577 DTX4 HPS3 TMEM190 MAP1B FOXB1 SEC14L6 AMMECR1 TMEM47 SLAMF7 FRS3 USP1 SMARCA1 SNX1
ENTPD6 LDHD C11orf71 IL10 CCDC106 NICN1 SCGB1D1 DGCR2 BACH1 SEMA5B ZBTB3 PIGG PCDH7 FOXA3 PARP4 ARVCF NRTN TCP10L PSPC1 CLEC14A HYDIN CBLN1 CCDC181 GGCT SLC25A35
AGAP1 PTGER3 INSL5 KDM5A TMEM198 SYT2 ARTN AP1S3 PDPR RPS27L PUS10 TC2N GUCY1A1 CYP4V2 LYPLAL1 BHLHA15 KRABD1 API5 PIANP ACTL7A FAM110A PPP2R2B ZBTB33 CUL4B UNC93A
ENO3 KCTD16 FAM24A CALM3 ANKRD35 SENP8 ANKRD31 FBXL6 EFHB EHD2 ARHGEF25 SLC22A8 TNXB CLEC4M PITPNM1 EXTL3 CUX2 PROKR1 STX11 PDGFRL HOXC12 ALOX12B PIP OLFML2B RBM45
OVGP1 CHCHD6 RMDN3 TGFA ZNF679 CCDC82 FBXW10B SFR1 SLC19A2 CDK2AP2 EIF4E3 ADHFE1 ACSM3 ACOT11 CHST6 KCNK1 EHHADH FITM1 RTN3 FCGRT MYG1 RAB19 IL1A CALCRL GCNA
RETN TPPP3 CSNK1A1L TRAPPC6B PDE6H DAXX DPY19L1 ASCL2 CYS1 GZMH ALLC MKRN1 PTPN6 SLC44A2 NTNG2 SSX7 C1orf53 PLAC8L1 CABP7 KRT31 ST6GALNAC1 RBIS TMEM115 GUCY1B1 RAB12
RELB EOGT B3GALT1 SAMD13 AKTIP NSFL1C TMEM121B UCHL1 TMEM52B APC2 RAB18 TRAM1L1 KIAA0586 SYNGR1 LYRM1 PRR15L OR2AT4 B3GAT3 RNF212B SFTPD ANXA7 FRG2B CCDC166 CFI UCK1
TIMM17A SLC22A25 FUCA2 RNASEH2A OTUD7A HPS1 CFHR1 KLF4 PARN INSYN1 VCAM1 GDAP1L1 LHFPL5 NLRP9 TAT ATG13 CLDN16 GJD4 OR4D10 CNPY3 RAB3B ATP5MC2 TCN1 ARAP1 SETD6
CRY1 ASIC5 ARID1A GGT7 OR4N5 SLIT2 HRG PRPH2 RB1CC1 TMT1A VTCN1 BHLHE22 GAS2L1 MPRIP CTBS ZNF287 HDGFL1 DCTN1 RNF17 E2F4 SOWAHC NPAS4 FADS3 SELL SLC39A11
C11orf91 RNF213 MTNR1B SYT7 LGALS9B COCH OXSM INKA1 EPS8L3 DSC3 TMEM97 ZFYVE16 CDPF1 GCNT3 DNASE2
